Gene set: PMC6078963-41467 2018 5311 MOESM5 ESM.xlsx-48h OE DOWN Vs ATAC-z E O To
Species: Homo sapiens
Database: Enrichr library Rummagene signatures
Study: PMC6078963
Set type: gene sets mined from supplementary tables of open-access papers
Resource: https://rummagene.com/

Labelled down (1701):
UTP15, MRPL38, TMEM108, TM9SF4, SRSF11, CTNNBIP1, MRPS28, COPZ2, ATP6V0B, RBM18, DCLRE1B, PFDN2, MMAB, HSPB8, PER2, GNG2, UQCRC1, DDIT3, ZNF598, B2M, MAP1LC3B2, AKIP1, DESI2, RNF115, REEP5,
PDHB, ACP6, STOML1, BORCS7, ZMAT2, COIL, NDUFA2, H3-5, SPCS1, GFM1, TPST2, TMEM33, C1QC, SYNCRIP, GBP1, ATP5F1EP2, FBXL6, DPH1, WDR76, LRRC20, MRPL12, ZMIZ2, SULT6B1, EXOSC7, ERI1,
MPC1, SLX9, TOX2, RNASEH1, MEAF6, SUPT4H1, TAB3, EXOSC8, RRAGA, YEATS4, TRUB1, SRM, BRK1, DTD2, MAPK1, TRIB3, BMS1, ATP6V1G1, PSME1, PDSS1, RRM2, GSR, RFC4, CRELD2, PDZD8,
MRPS33, CHIC2, CD2BP2, LCMT1, GEMIN2, PDE7A, CENPO, ZNF703, FAABTP, BDH2, DCTN3, TEK, CAV1, TXNDC15, GRSF1, MUTYH, IL13RA2, DAB2, GALNT6, LHFPL6, TXNL4A, MRPS16, ELK3, VLDLR, TBCB,
BCL7A, SH3BGRL, DBF4, GOLGA7, HOPX, SEC61G, PCID2, ZNF346, EXOSC4, RNF24, SPICE1, MRPL40, RABGGTB, CCNYL2, FBL, CLIC1, LBH, HEXB, CMC2, RNF38, NIFK, DTWD2, RNF44, PRELID3B, EIF1B,
EIF2A, ORC6, CEBPA, MRPL51, NAA50, NRROS, TGIF1, MED28, PSAT1, SLC25A11, SNRPD2, TOMM22, PBK, FAM133A, FAM174B, RAE1, UBE2T, VKORC1L1, TMCO1, PHLDA2, TMEM177, HAUS6, NARS2, DCXR, TBC1D16,
TRAPPC3, GPN2, RNF121, HCK, UBXN1, CLPTM1, AAGAB, ATP5PF, PSMB5, RNF111, ZFAND6, PTGR1, MRPS11, DUS1L, AP5S1, TRMT112, SKP1, CHAF1A, NDUFB7, CD63, LCLAT1, NCF4, SMAD5, DYNLRB1, FAM133B,
NOP10, SLC38A6, ZDHHC4, KANSL2, TANGO2, ANAPC10, TMEM258, PSMB2, ALG12, PCYT2, PGRMC1, SCAMP2, EIF2S2, CPA5, SSB, CCDC43, OVCA2, VMA21, PARP16, PTRH2, LYSMD2, RCN1, MTSS2, RPIA, COX10,
POGLUT1, NDUFA5, FLAD1, SRSF9, ARFRP1, FAM168B, UBE2G2, TMEM134, CMKLR1, NAF1, CIB1, PLIN2, PCLAF, NDUFAF1, AKR1B1, EXOSC9, GORASP2, SHISA2, SFXN4, CHURC1, TAF15, SLC35B3, MSRA, WDR83, ABHD16A,
RAD51B, MCU, DBR1, UBE2V2, CSTF1, PSMG2, CTSC, SRA1, MAFF, TLCD2, MRPS24, POLA2, CLPP, DYNLT3, KLF3, GINS3, STT3A, CEP97, COX8A, POLR2H, NDUFB4, CMIP, PIGB, RGCC, NDUFAF3,
NLE1, NOL12, EIF4EBP3, TMEM138, NCF1B, SLCO2B1, THYN1, PHC1, PON2, GTF2H4, BYSL, FBLIM1, UBE2D3, NUPR1, SQSTM1, AK4P3, EIF2B3, MRPL37, MAD2L1BP, LYRM4, RAB5C, FEN1, NRAS, F2R, RBMX2,
TUBB2B, SPC25, SELPLG, SF3B5, CDC37, ITPRIP, ENY2, TIMM44, SEC61B, MTCH2, HPS4, SNUPN, CCDC28A, GTSE1, VHL, TVP23C, SF3B6, COMMD8, TMEM256, RPL7L1, HARS1, MRPS18B, ALG5, SLC25A21, TSPAN31,
LYSMD3, ALKBH3, SMS, RAMP2, LANCL1, ARHGDIG, SNRNP40, SNAI2, VPS37A, ASPN, DDOST, MICOS10, P2RY13, TXN, RBFOX1, CENPK, NDC1, PPT2, MYL1, UBE2F, HSPB1, GTPBP10, MRTO4, OSTC, ZPR1,
NSRP1, WDFY1, SLC25A16, VAMP3, LMO2, SLC35B4, TRMT61A, SKAP2, FBRS, BUB3, FGFR1OP2, NDUFS2, NUTF2, TCF15, MANF, TSLIG1, MLF1, GET4, UXT, TAF13, LGMN, NDUFB2, DTD1, TTPA, MRPL39,
LPCAT3, UBE2C, CBFA2T3, RUVBL1, PSTPIP2, NDUFA1, CHST11, USP39, RRP7A, PSENEN, FIS1, ID1, SYVN1, ZFAND2A, WDR74, M6PR, DERL2, LAMP1, PDSS2, WDR4, NIPA2, GM2A, ACAA2, DNAAF10, AP1S1,
MUS81, TK1, DHFR, NUDT9, DYNLT1, JKAMP, RGS2, MAP1LC3A, NDUFA6, TMED3, AURKA, APOL1, PSMD14, RPN1, DYNLL1, RAB10, ISG15, DMAP1, CLEC14A, NDUFAF5, GALK2, RBBP4, CNPY1, BRD4, BLOC1S6,
SNRNP27, APRT, TIMM22, KLF1, MRPL34, RBBP9, COX7C, POC1B, BLCAP, ALG3, MAD2L1, LRP10, RFC3, MPHOSPH10, WDR82, STX18, NDUFB8, SLC9A7, KRI1, POLDIP3, DERL1, UBE2D2, NUP37, GSTP1, EMC8,
MCTS1, OIP5, ACOT13, POLR3K, RCC1L, SDHAF2, SDHC, MEIS3P2, PTBP3, GGA1, CIAPIN1, HVCN1, UCHL3, CDKN3, COPE, SIVA1, ERH, SDHAF4, PLGRKT, PSMD13, KNOP1, NDUFS3, GLRX5, AP2S1, NDUFB11,
TAF10, FKBP11, ROMO1, GPATCH3, CREG1, MORF4L1, DCTN5, ZSWIM7, CEBPB, DUSP5, B3GALNT2, CETN3, MRPL14, UQCC3, AKT1, ESF1, ZNF395, MAK16, TBPL1, CBLL1, UTP3, RNF185, PSMD2, DENR, FDPS,
GSTK1, PSMA4, RCAN2, CAV2, APOF, RARS1, SLC75A1, EED, NUDC, POLR1F, MRPL19, NAA20, LIMS1, FARSB, RRP7BP, CHP1, COQ10B, SLC7A6OS, ANKRD37, ZBTB20, CTTN, RPEL1, ADI1, SEC24C, R3HCC1L,
IL10RB, PSMB7, NOP58, GSKIP, ME1, MRPS26, TMX4, NOP56, PRPSAP1, HSPA5, TFEC, LAMP2, ORC5, CEBPG, TCTA, NR5A2, TRAPPC13, MRPL9, BET1, ATP5MC1, MIF, FKBP7, BTF3L4, NCBP2L, BPNT1,
TRAPPC5, CHTF8, CST3, GPR84, PHLDA1, EMC6, ALDH8A1, CHCHD7, GUSB, NAA11, BUD31, SMIM8, UAP1, ARPC4, DUSP7, CDC42, NIPSNAP2, PSME3, PRMT5, TFB2M, REPS2, HAVCR2, COPS7A, LAMTOR2, ZMYND19,
DHPS, SNRPGP15, TFAM, ANP32B, HTATIP2, KXD1, PMPCB, SREK1IP1, CHCHD2P9, LZIC, LMAN2, IMP4, ITPA, TIPRL, MRPS17, XTBD1, TKFC, GSTZ1, GMFB, RFWD3, NUDT21, RNASEH2A, OSGEP, NCBP2, CNIH1,
NUP43, CPNE2, SERF2, SMAD2, PGRMC2, KRTCAP2, RASGRP3, CHAF1B, ACKR5, FCF1, SDF2L1, RBFOX2, UCP2, BCAS2, MAGOHB, TSR1, TTL, RPF1, BMP5, IGFBP7, DPM3, TAF12, ILF2, MRPL28, SLC17A5,
CYB5R2, PCGF6, CALHM2, MPV17, METTL14, RCC1, MRPL21, SMIM15, LAMTOR3, PTER, PIM1, HBP1, CKS1B, LXN, SPTSSA, PIGF, PFDN4, ABCB9, ARHGDIA, TMED10, GSTO2, TEX261, MRPL47, PTPN6, MRGBP,
ZFAND3, SS18L2, ALG6, WDR43, SMCO4, RCC2, KTI12, SEC23B, UBE2E3, CNOT9, NUBP1, ORMDL2, AGTRAP, AKR7A3, DKC1, IKZF1, BOP1, BLOC1S1, UQCC1, MRPL11, CBX2, YWHAH, PIGQ, SH3BP2, DNPH1,
RCHY1, WFDC2, TRAPPC1, TRAPPC4, LSM3, TENT4B, INIP, PAK1IP1, SETD1A, CD83, POLR1E, SUDS3, DERPC, PEF1, NDUFC2, NDUFV2, MAP1LC3B, PBDC1, PWP1, ERG, NDUFB3, MRPS18A, VMA22, CIAO2B, NKAP,
ECHDC2, MRPL13, SF3A1, NIP7, SNRPC, SMIM19, PSMD10, RWDD1, INSIG1, CCZ1B, TAMM41, SNRPD3, PEDS1-UBE2V1, DHFR2, PPIL1, CCM2L, LSM7, SLC66A3, PECAM1, RER1, C1D, MED21, GPR18, COQ9, IRF2,
PNN, TRA2B, TXN2, CLCF1, MST1L, LMAN1, RABAC1, NUDT5, DDT, RASSF1, SNX5, PITHD1, GLOD5, ZDHHC13, ARL6IP1, URM1, FUCA2, COPS4, RPA3, MIMS2, NDUFA12, DDX56, CLNS1A, SLC35F6, ZC3HC1,
GNPDA1, ATP5F1C, HAUS1, DCAF13, GEMIN7, PHYHD1, DPH3, CYYR1, GRPEL1, NPM3, MRPS21, NXT2, FAM168A, PAIP2B, RSRP1, NTMT1, QTRT1, IQCC, SLAIN2, ECH1, CYBA, CARD9, PLEK, MFAP5, NARS1,
FKBP2, MED6, CACYBP, UCP3, FXN, PDIA6, NOC4L, EMC4, PAM16, NAT9, CPSF6, DNAJC2, LEO1, ATG3, DHRS9, METTL4, RNF103-CHMP3, ALYREF, CMBL, EMC7, EEF1E1, KPNA3, NDUFA11, MTPN, SAFB,
MPPED2, FAHD1, FBXO45, MRPS35, SH3KBP1, ATP5PD, UQCC2, CUL2, RRS1, CDV3, MOB3A, IMMP2L, FOXD1, ZNF593, STK39, SMNDC1, SSNA1, XPC, ARMC7, MRPL45, TMEM203, YBEY, SMAD9, HEY2, PTP4A1,
PGD, DCUN1D1, TPST1, IRF7, GLCCI1, ATIC, MTAP, HMGN2, EIF4H, ZNF704, LIPG, PSMA1, NUBPL, LIN54, DHDDS, TXNL1, MAPK11, DIO1, SAP30L, CRLS1, ARL8A, SLC25A20, ANAPC16, POLR3F, ATP5F1E,
RCOR1, TMED2, EXOSC2, ZFP36L2, ABT1, VAMP8, PMM2, TRMT1, TRMT11, PPIL3, PDRG1, CCNB2, NDUFC2-KCTD14, SLC13A4, CDK2AP2, DTWD1, DPM2, UTP18, LTA4H, LYSET, PIM2, RAB9A, AATF, LSM4, ABHD3,
GBP2, NOB1, CHRAC1, BORA, SYAP1, RGS18, NDUFB10, GLO1, CD164, PPP2CB, SPRY4, NUBP2, POLR1D, HACD3, RABIF, DCTN4, TRAPPC2L, RFESD, PSMA3, OSER1, TMA7, CREBZF, NDUFB5, YIPF4, MRPS2,
RPA1, EPHX1, SLIRP, RASIP1, ABCF3, MMP9, SLC25A26, ATP6AP2, FOXD2, GNG10, RBM22, MIS12, DPH3P1, CREBRF, EBP, SURF1, ZNHIT3, DCP1B, GPR156, NCF1C, TRIP13, ESM1, PSMB3, NEK7, WDR46,
DDX11, GALK1, ATP5MF, STOML2, CEP20, TMEM106A, C1QBP, NOP16, YPEL3, ELP5, CD59, DNLZ, NDUFB6, NOP9, PLEKHF1, TMEM231, SRP54, PARL, NIPSNAP3A, CCDC137, SDCBP2, ADAT2, AP1S2, SKA1, RPL36,
RNMT, SYS1, LSM8, FAM124A, KDELR3, BUD23, TMEM254, SLC25A14, CDCA8, CFAP20, HINT1, TMED9, THY1, SNAPC2, CHP2, STMN4, PSMD8, EIF5B, RFC5, RAB14, XRCC4, SS18, SURF2, RNF20, AFF3,
SGK1, TK2, PRMT3, PFDN6, MT-ATP6, SPNS3, PFDN1, IER3IP1, BOLA1, MYCBP, HEATR3, PUS7, PRR11, SOD2, ECI1, SMG7, CDCA5, GNL3, PARK7, ABCF1, TMEM39B, BLNK, NCF2, CHMP3, HDAC1,
IL21, MRPL17, TRIAP1, NUAK2, NUDT14, SNX3, SCPEP1, NUDT15, PLK1, SLC10A7, CRIP1, LSM6, TOMM5, BTG1, STYX, MED27, HYOU1, EAF1, NDUFA8, TOX, GPN1, GTF2F1, CYB5A, TBCA, MAT2B,
IDH3A, ISG20, MED18, SACK1D, TM7SF3, ELOF1, BANF1, ALKBH1, PINX1, RPE, LIG1, PSMC2, MED10, GET1, SSBP1, OSTF1, HDDC3, EIF4A3, MRPL2, ERRFI1, HSD3B7, NAA38, FUT7, RPF2, HERPUD1,
LYZ, LRRC59, EXOSC1, STX6, PSMB1, GALE, GNAI1, VBP1, GAS6, GFI1B, PHB1, PQBP1, IL1B, TMEM18, RPAIN, RRP9, HAUS7, SCAMP3, REL, POLE4, EIF2B2, SERINC2, EMC9, RBX1, CERS5,
PSME2, SUMF2, CTBP1, METTL17, ARPC2, CMTM7, TVP23C-CDRT4, CISD2, KLHL29, TAL1, OXA1L, SDHAF3, PFKFB3, VWDE, COMMD9, EIF6, CARHSP1, NCOA5, THUMPD1, CTSH, RAD51AP1, UBE2A, UBA5, UFM1, ARSA,
CHAC1, HSF2, LIN52, PRPF31, PLPP5, SNAPC5, RIC8A, RPA2, WBP2NL, LSM5, NDUFB9, KLF17, IMP3, MED31, CCNB3, AS3MT, NUDCD2, CBLL2, HEXA, URI1, MRPL30, CLN8, PSMD7, MFNG, CDK5RAP1,
UFC1, NOAZFP, RCL1, TAGLN, AGAP2, RNF170, RRM1, BLOC1S2, CNEP1R1, TOMM40L, TNFRSF11A, PAGR1, EIF4EBP1, TAF3, HAX1, POMP, B9D1, FANCL, COMMD7, MED15, GINS1, NFATC2IP, FOXJ2, SRP9, SPC24,
DYNLT2B, MEN1, PNPO, PARN, NDUFS7, MEIS3, BCAT1, SNRPB2, POLR2D, PPIE, AKR7A2, SNX12, MRPL27, SNAPC3, TIMM9, ATOX1, TBC1D7, SURF6, COPS5, AURKB, OCIAD1, CHCHD10, HIGD1A, HEBP2, MAX,
CHMP2A, IMPA1, TMEM69, MOB3C, TMEM218, CCNYL1, TOMM40, RPP40, DDTL, ALOX5AP, SCO1, DPM1, BCL2L10, TSPO, DAP, ELP6, ZNF503, CMTM3, TARDBP, PPAT, MRPL20, CCNG1, DRAP1, DEGS1, ATG12,
UTP23, PSMA2, ISCA2, PSMG1, MRPS14, FHIT, AURKAIP1, FAM76B, NDUFS4, FAM3A, SMN2, BLVRB, COMMD1, RNF4, SLC35B1, NDUFA3, NDUFA7, ZCCHC7, LAMTOR5, PEX3, MST1, RAC2, AKIRIN1, CKS2, PSPH,
WDR18, IFRD2, TALDO1, MTA2, FAH, UFD1, SNRPG, ERGIC3, ITGA2B, SAP18, ATF7IP, GAPDHS, MRPS30, CCDC167, LIN37, ANAPC11, ANGPTL7, ZRANB2, SF1, XBP1, MRPS10, TMEM126A, CAPZB, SERPINF1, MPC2,
CAP1, CFP, KRR1, SRP14, DTYMK, DOLPP1, G3BP1, ARPC3, SERP1, POLR1H, RPUSD4, CPN1, MRPL54, NCCRP1, TMX1, USP14, CCDC12, SERPINE1, NENF, PEDS1, DRAM1, CHKB, COX6A2, TMEM130, TBC1D22A,
PPP6C, USP8, SRFBP1, APIP, HNRNPK, RRP1, ARL5C, CENPN, TFG, PRXL2B, NET1, ATXN1L, TXNDC12, NPC2, ALG14, CYB561D2, NAA10, EPC2, FAM32A, TAB2, GLMP, DAD1, SOX18, EBNA1BP2, BLOC1S3,
UBTD2, SNRNP48, NAA40, PROSER1, TMEM9B, NOL11, TP53INP1, TP53, PBX4, NUDT1, BRDT, AMDHD2, GTF2H5, PRDX6, ACBD7, PSMC6, ACY1, PSMA5, CENPW, GNG7, TRAK2, HBZ, DPCD, SLC25A40, MYCN,
SNRPF, MRPS18C, RELL1, SLC7A11, AP3S2, MZT2B, LASP1, CCNYL3, MFAP2, TAMALIN, SIGMAR1, DDX11L8, HDHD2, MRPS25, NEDD8, HSD17B10, PAWR, MT-ATP8, SSR4, ABHD4, TRUB2, MAP2K6, ALG9, RAP2C, MAPKAPK3,
COPZ1, DNAL1, ATP6V1F, DDX39B, TMEM167A, VWA1, PDIA2, TMA7B, ENOPH1, NSUN2, ZCCHC17, VPS28, MRPL18, TUBG1, VPS4B, CCNG2, SERPINE2, PFN1, TMEM229B, GGPS1, VAMP5, DPY30, NUDT2, DBI, HAVCR1,
NDUFS5, GPS1, PDCD6, SRP19, FUNDC2, QTRT2, IL6R, GBP3, ELMO1, VPS26B, COX7B, YJU2, LUC7L3, ADD1, PDCD2, DNAJC15, ARV1, EGR1, AIMP1, LRRC15, IFRD1, CTSD, SMYD4, SC5D, GCLM,
IRAK3, TIPARP, SPG21, PRPF40A, YAF2, SNRNP70, HEMK2, IAH1, GPATCH4, SLC25A48, TOMM34, KGD4, BTK, SPCS2, MRPL48, PARVG, EPSTI1, H1-10, DRG2, PRDX5, FAS, UTP11, WNT11, GATD1, HSPA14,
FDX2, GNG5, TIMM8B, SDHB, GINS2, SGTA, POLR2F, SCFD1, UCHL5, SEC11A, SLC25A33, CCDC126, WDR12, CD28, ZYX, AAR2, RFC2, ITGB1BP1, TSR2, EMC2, GTF2A2, TP53INP2, POLE2, APOL2, NME7,
HEXIM1, TMEM17, PHAX, QTMAN, TSN, TRAF6, CNMD, PPIG, ZCCHC9, METTL16, COX17, TIRAP, DNAJC19, ZNF277, MRPL57, XKR9, TM2D1, DNAJC9, PSMG4, MAU2, AKR7L, SMN1, FTSJ3, MT-CO2, TVP23B,
VPS29, ESD, CYBB, HM13, MZT2A, TMEM107, EXOSC5, SF3B4, POLR3C, VTA1, MED7, LSM1, GPATCH11, H3-3A, TUFM, PRDX4, MEIS3P1, TAF9, SLC25A43, MRPL15, APH1B, TMEM263, C1QB, MTX2, SRPRB,
METRNL, CDCP2, EMD, PIN1, SLC15A4, NEK6, RNPS1, RANGRF, MRPL42, CCNK, ATOSA, DCK, PSMD9, TIMM10, COA5, ATP5F1D, TNIP2, TYW5, DAP3, SAMM50, MFAP4, PDCD2L, TGFBI, IMMP1L, PSMC5,
POLR3H, POLR1G, TRAM1, ATP6V0E1, SMIM12, HINT2, EMC10, MT-CYB, SNX6, IFT27, SOX7, TIMM10B, ARL14EP, ETV4, DNAJB11, PTRHD1, PTPMT1, RPP14, SNRPD1, NKIRAS2, UST, ETV2, MIX23, PRDX1, DDX52,
MOB4, AK4, PSMC3IP, RAD18, OTUD6B, ABRACL, MBOAT7, UCK1, UTP4, POLR1C, GAR1, POLR2I, COMMD4, DSCC1, DERA, MRPL43, PRRC1, ATP5PO, SH3BGRL3, ARL1, GFER, ADGRG1, TIMM17A, PSMD3, LITAF,
MED20, GMDS, CDIPT, SDC4, IFI30, CCDC59, NDUFS6, AGTR2, PET100, PHF5A, UNC50, SNRPA1, CDK2, CHCHD2, NKX3-1, TMBIM4, PPP1R18, NGDN, GORAB, CAPN9, HYPK, AUH, POLE3, VCPKMT, ATP5MGL,
KPNA2, GABARAPL2, ATPAF1, SZRD1, SF3A2, MRPL24, TPRG1, NIF3L1, NIPSNAP3B, VRK1, COX6C, TIMMDC1, FBXO7, SRRM1, GDE1, NKAIN1, CBX5, HK2, TCN2, TIMM13, HGH1, ING4, SNRPE, NSMCE3, LYRM9,
BMP4, SUMO1, COMMD3, MRPL35, UBE2E2, ZCCHC10, FTSJ1, PTPN18, RRP36, SMIM7, IFI35, TIMCC, MED29, NCF1, SRXN1, TNFAIP3, CWF19L2, PIN4, SLC39A7, YIPF6, GNG5B, PON1, TSLIG3B, THSD1, IL34,
CDC123, POLR2C, MRPL16, RPP21, SEPHS1, MCFD2, AFF2, TXNDC17, NOLC1, EAF2, MIS18A, MRPL4, ATXN2L, NOP2, TMEM147, DRG1, FAM3C, FAF2, GGH, DHX16, DDX49, YIPF5, SEMA7A, MRPL53, DAZAP1,
NAGA, CWC15, SELE, CCDC90B, DDX12P, DCN, BAG1, ANAPC5, GTF2B, SNRNP25, CMSS1, POLB, EMG1, PCNA, ORMDL1, ARPC1B, MVP, ZNF706, SRGN, SLC7A7, OST4, POLR2L, ERO1B, CPTP, NUP88,
MMGT1, COQ5, VPS26C, DUT, DUS4L, CRYL1, PEX26, TP53RK, DNAJC8, PSMG3, PMAIP1, RHBDD1, MRPL44, MRPL46, PRDX3, POLR2K, SWI5, RGS4, DDX24, EBAG9, LMBRD1, ATP5MG, CCZ1, TOMM7, THAP1,
STX12
